Set: MOLT3
Species: Homo sapiens
Database: Harmonizome dataset CCLE Cell Line Gene CNV Profiles
Description: MOLT-3 is a male human malignant T-lymphoblastic cell line. (Experimental Factor Ontology, EFO_0005265)
Set type: cell line
Association: gene-cell line associations by copy number variation of gene across cell lines
Measurement: copy number variation by microarray

High copy number (8):
- LOC284009 (uncharacterized LOC284009)
- PRSS45P (serine protease 45, pseudogene)
- BLTP3B (bridge-like lipid transfer protein family member 3B)
- ARHGEF5 (Rho guanine nucleotide exchange factor 5)
- LINC00339 (long independently transcribed non-coding RNA 339)
- CELA3A (chymotrypsin like elastase 3A)
- CDC42 (cell division cycle 42)
- SPATA31C1 (SPATA31 subfamily C member 1)

Low copy number (144):
- DAPL1 (death associated protein like 1)
- PRORP (protein only RNase P catalytic subunit)
- POM121 (POM121 transmembrane nucleoporin)
- ZNF815P (zinc finger protein 815, pseudogene)
- PELI2 (pellino E3 ubiquitin protein ligase family member 2)
- OR4E2 (olfactory receptor family 4 subfamily E member 2)
- OR10G2 (olfactory receptor family 10 subfamily G member 2)
- AGR2 (anterior gradient 2, protein disulphide isomerase family member)
- SOSTDC1 (sclerostin domain containing 1)
- ANKMY2 (ankyrin repeat and MYND domain containing 2)
- AGR3 (anterior gradient 3, protein disulphide isomerase family member)
- CACNB4 (calcium voltage-gated channel auxiliary subunit beta 4)
- NEB (nebulin)
- MMP16 (matrix metallopeptidase 16)
- CSHL1 (chorionic somatomammotropin hormone like 1)
- LRRC72 (leucine rich repeat containing 72)
- MEOX2 (mesenchyme homeobox 2)
- SYNGR1 (synaptogyrin 1)
- ZDHHC4 (zDHHC palmitoyltransferase 4)
- INTS15 (integrator complex subunit 15)
- ZNF853 (zinc finger protein 853)
- SORBS2 (sorbin and SH3 domain containing 2)
- GRID2IP (Grid2 interacting protein)
- FAM220A (family with sequence similarity 220 member A)
- RAC1 (Rac family small GTPase 1)
- KDELR2 (KDEL endoplasmic reticulum protein retention receptor 2)
- PMS2CL (PMS2 C-terminal like (pseudogene))
- AIMP2 (aminoacyl tRNA synthetase complex interacting multifunctional protein 2)
- USP42 (ubiquitin specific peptidase 42)
- EIF2AK1 (eukaryotic translation initiation factor 2 alpha kinase 1)
- NBPF9 (NBPF member 9)
- LOC653513 (phosphodiesterase 4D interacting protein-like)
- PFN1P2 (profilin 1 pseudogene 2)
- PER3P1 (PER3 pseudogene 1)
- COXFA4 (cytochrome c oxidase associated subunit FA4)
- PMS2 (PMS1 homolog 2, mismatch repair system component)
- C1GALT1 (core 1 synthase, glycoprotein-N-acetylgalactosamine 3-beta-galactosyltransferase 1)
- ZNF12 (zinc finger protein 12)
- TRG-AS1 (TRG antisense RNA 1)
- ZNF14 (zinc finger protein 14)
- DAGLB (diacylglycerol lipase beta)
- RPA3 (replication protein A3)
- TMEM106B (transmembrane protein 106B)
- BZW2 (basic leucine zipper and W2 domains 2)
- ARL4A (ARF like GTPase 4A)
- TSPAN13 (tetraspanin 13)
- CRPPA-AS1 (CRPPA antisense RNA 1)
- PIR (pirin)
- CYTH3 (cytohesin 3)
- LOC100131257 (zinc finger protein 655 pseudogene)
- MIOS (meiosis regulator for oocyte development)
- VWDE (von Willebrand factor D and EGF domains)
- GLCCI1 (glucocorticoid induced 1)
- SCIN (scinderin)
- PIR-FIGF (PIR-FIGF readthrough)
- GH2 (growth hormone 2)
- RNF216-IT1 (RNF216 intronic transcript 1)
- ACTB (actin beta)
- FSCN1 (fascin actin-bundling protein 1)
- FBXL18 (F-box and leucine rich repeat protein 18)
- MIR589 (microRNA 589)
- RNF216 (ring finger protein 216)
- WIPI2 (WD repeat domain, phosphoinositide interacting 2)
- RNF216P1 (ring finger protein 216 pseudogene 1)
- RBAKDN (RBAK downstream neighbor)
- RBAK (RB associated KRAB zinc finger)
- RBAK-RBAKDN (RBAK-RBAKDN readthrough)
- SLC29A4 (solute carrier family 29 member 4)
- POTEF (POTE ankyrin domain family member F)
- ICA1 (islet cell autoantigen 1)
- ARHGEF38-IT1 (ARHGEF38 intronic transcript 1)
- MIR4648 (microRNA 4648)
- BRAT1 (BRCA1 associated ATM activator 1)
- LFNG (LFNG O-fucosylpeptide 3-beta-N-acetylglucosaminyltransferase)
- AMZ1 (archaelysin family metallopeptidase 1)
- PHF14 (PHD finger protein 14)
- FRY (FRY microtubule binding protein)
- PRSS1 (serine protease 1)
- CSH1 (chorionic somatomammotropin hormone 1)
- ETV1 (ETS variant transcription factor 1)
- PAPOLB (poly(A) polymerase beta)
- RADIL (Rap associating with DIL domain)
- MIR4656 (microRNA 4656)
- AP5Z1 (adaptor related protein complex 5 subunit zeta 1)
- PRSS2 (serine protease 2)
- TNRC18 (trinucleotide repeat containing 18)
- CHST12 (carbohydrate sulfotransferase 12)
- TTYH3 (tweety family member 3)
- BRI3BP (BRI3 binding protein)
- COL28A1 (collagen type XXVIII alpha 1 chain)
- DIP2C (DIP2 acetate--CoA ligase C (putative))
- MMD2 (monocyte to macrophage differentiation associated 2)
- CLVS1 (clavesin 1)
- GNA12 (G protein subunit alpha 12)
- CRPPA (CDP-L-ribitol pyrophosphorylase A)
- MTRNR2L6 (MT-RNR2 like 6 (pseudogene))
- FOXK1 (forkhead box K1)
- ELFN1 (extracellular leucine rich repeat and fibronectin type III domain containing 1)
- MRM2 (mitochondrial rRNA methyltransferase 2)
- NUDT1 (nudix hydrolase 1)
- EXD3 (exonuclease 3'-5' domain containing 3)
- INTS1 (integrator complex subunit 1)
- PSMG3-AS1 (PSMG3 antisense RNA 1)
- TFAMP1 (transcription factor A, mitochondrial pseudogene 1)
- PSMG3 (proteasome assembly chaperone 3)
- MAFK (MAF bZIP transcription factor K)
- TMEM184A (transmembrane protein 184A)
- UNCX (UNC homeobox)
- MIR4655 (microRNA 4655)
- SNX8 (sorting nexin 8)
- MICALL2 (MICAL like 2)
- ZNF890P (zinc finger protein 890, pseudogene)
- ZFAND2A (zinc finger AN1-type containing 2A)
- CYP2W1 (cytochrome P450 family 2 subfamily W member 1)
- MIR339 (microRNA 339)
- POMZP3 (POM121 and ZP3 fusion)
- LOC100133091
- UMAD1 (UBAP1-MVB12-associated (UMA) domain containing 1)
- IQCE (IQ motif containing E)
- LOC442497 (uncharacterized LOC442497)
- FOXL3-OT1 (FOXL3 overlapping transcript 1)
- COX19 (cytochrome c oxidase assembly factor COX19)
- PDGFA (platelet derived growth factor subunit A)
- FLJ44511
- CARD11 (caspase recruitment domain family member 11)
- GPR146 (G protein-coupled receptor 146)
- PRKAR1B (protein kinase cAMP-dependent type I regulatory subunit beta)
- DNAAF5 (dynein axonemal assembly factor 5)
- NXPH1 (neurexophilin 1)
- ARHGEF38 (Rho guanine nucleotide exchange factor 38)
- GET4 (guided entry of tail-anchored proteins factor 4)
- SUN1 (Sad1 and UNC84 domain containing 1)
- ADAP1 (ArfGAP with dual PH domains 1)
- PRAG1 (PEAK1 related, kinase-activating pseudokinase 1)
- FAM20C (FAM20C golgi associated secretory pathway kinase)
- FAR2P1 (fatty acyl-CoA reductase 2 pseudogene 1)
- DGKB (diacylglycerol kinase beta)
- SKAP1 (src kinase associated phosphoprotein 1)
- GPER1 (G protein-coupled estrogen receptor 1)
- EIF3B (eukaryotic translation initiation factor 3 subunit B)
- FAF1 (Fas associated factor 1)
- THSD7A (thrombospondin type 1 domain containing 7A)
- KLK15 (kallikrein related peptidase 15)
- MYH11 (myosin heavy chain 11)
